microRNA set: GO0048589 developmental growth
Species: Rattus norvegicus
Database: miEAA, miRWalk GO mature

microRNAs (6):
- rno-miR-23b-3p
- rno-miR-15b-5p
- rno-miR-146a-5p
- rno-miR-1-3p
- rno-miR-29a-3p
- rno-miR-16-5p
